# autosomal recessive nonsyndromic deafness 89

Organism: Rattus norvegicus
Source: Rat Genome Database disease ontology annotations
Evidence codes: ISO sequence orthology

An autosomal recessive nonsyndromic deafness that has material basis in mutation in the KARS gene on chromosome 16q23.

Genes annotated directly (1):
- Kars1 (lysyl-tRNA synthetase 1): ISO from OMIM; ISO from ClinVar PMID:23768514

Identifier: DOID:0110534
Synonyms: AUTOSOMAL RECESSIVE NONSYNDROMIC HEARING LOSS 89; DEAFNESS, AUTOSOMAL RECESSIVE 89; DFNB89
Parent terms: is a autosomal recessive nonsyndromic deafness
